Organism: Homo sapiens
Source: TFLink, small-scale evidence

Targets (1):
- TERT (telomerase reverse transcriptase): chromatin immunoprecipitation assay, inferred by curator [GTRD, TRRUST]; PMID 29087512, 27924024, 19903340

Transcription factor: BMI1 (BMI1 proto-oncogene, polycomb ring finger)
